Organism: Rattus norvegicus
Source: Gene Ontology annotations
Aspect: molecular function
Evidence codes: IDA direct assay; ISO sequence orthology; ISS sequence or structural similarity

Genes annotated directly (2):
- Fut2 (fucosyltransferase 2): enables, IDA PMID:11341836; ISO
- Fut1 (fucosyltransferase 1): enables, ISS; ISO

Further genes annotated to more specific terms (1):
Sec1

GO term: alpha-(1,2)-fucosyltransferase activity
Catalysis of the transfer of an L-fucosyl group from GDP-beta-L-fucose to an acceptor molecule to form an alpha-(1->2) linkage.
Identifier: GO:0031127
Synonyms: alpha-(1->2)-fucosyltransferase activity; alpha-1,2-fucosyltransferase activity
Parent terms: is a fucosyltransferase activity
Child terms with annotated genes: galactoside 2-alpha-L-fucosyltransferase activity (3)
